Organism: Homo sapiens
Source: Harmonizome dataset GWASdb SNP-Phenotype Associations
Set type: phenotype
Association: gene-phenotype associations by manual GWAS curation
Measurement: genetic association by data aggregation from genome-wide association and other genetic association studies

Genes (159):
BARD1, TERT, CASC15, LMO1, CDKN2B-AS1, CDKN2B, SLC25A24, RTEL1, HACE1, PHLDB1, LRP1B, HSD17B12, KIF26B, DGKI, SHANK2, MGMT, LIN28B, SMYD3, SLC24A3, SLC35A3, EGFR, DBT, RSRC1, TRAF5, CPZ,
XPO4, DDX4, ACOT11, SSBP2, IKZF1, PLA2G4A, MIR205HG, CALCOCO2, KAZN, IL31RA, DNAH7, LRRC69, TIAM1, ABCA12, USP10, APBA2, KAT2B, LINC00189, DCC, ABCC1, SVBP, FARP1, CACNA1C, RLF, MORC3,
OGFRL1, FRMD8, PCSK6, IQSEC3, ITPR2, STIM2, PLD5, SLC39A10, MAN1B1, SHROOM3, LOC146513, ZMYND15, TTYH1, SLC71A1, LOC100507195, DRD1, TRMT13, SPHKAP, BTNL2, JARID2, STK4, ALKBH6, PEX14, SASS6, DOCK1,
RPRD2, CLIP3, NXPH1, SRGAP1, NR5A2, SKIC2, PNLIP, SCARB1, SLC22A4, GLCCI1, PTPRO, PAQR5, GPA33, ADARB2, AIFM2, SP100, ATF6, NRSN1, NKAIN3, UGT1A10, GTSF1, RNF168, IRF4, FAM13A, DPH6,
TOX, MRPL23, FOXP1, SH3YL1, ARHGEF10, OR2M7, ABCC13, SLC67A1-AS, MAMDC2, LOC285768, LEPR, DDAH1, SDK1, KCTD10, MED13L, PPA2, PARD3B, KCNK10, MMAB, ANKAR, SLC38A9, UBE3B, ARHGAP26, DLG2, PRKN,
GNAI1, NUDT3, PITPNM3, DOCK5, CDH23, TTLL6, TMEM222, CEP128, SFTA3, DAB1, PKHD1, PMS1, VWA3B, DLGAP1, GABRB1, AADACL3, SRBD1, PLSCR3, ARID1A, INSC, MSRA, EXT1, SPP2, LOXHD1, MARCHF1,
MTHFR, SLIT3, MVK, MROH2A, RAI1, MTUS1, ADGRB3, SASH1, ONECUT2

Gene set: neuroepithelial neoplasm
A neoplasm composed of neural epithelium, not necessarily a neoplasm located in the neural epithelium or neuroepithelium. (Human Phenotype Ontology, HP_0030063)
Link: http://jjwanglab.org/gwasdb/gwasdb2/gwasdb2/go_trait/HP:0030063
